MP:0009358 environmentally induced seizures
Mus musculus, Enrichr library MGI Mammalian Phenotype 2017

Set type: genes associated with a phenotype

Genes (18):
Atp1a3, Ca7, Cntnap2, Elfn1, Fgf13, Hdac4, Kcnj6, Lgi1, Lhx6, Ndufs4, Nrp2, Pah, Plp1, Mbp, Scn1a, Scn1b, Shank3, Slc17a5
